Organism: Mus musculus
Source: MSigDB 2026.2.Mm, Reactome pathways

Members (78):
- Abl1 (Abl proto-oncogene 1, non-receptor tyrosine kinase)
- Abraxas1 (BRCA1 A complex subunit)
- Apbb1 (amyloid beta precursor protein binding family B member 1)
- Atm (ataxia telangiectasia mutated)
- Babam1 (BRISC and BRCA1 A complex member 1)
- Babam2 (BRISC and BRCA1 A complex member 2)
- Bap1 (Brca1 associated protein 1)
- Bard1 (BRCA1 associated RING domain 1)
- Baz1b (bromodomain adjacent to zinc finger domain, 1B)
- Brca1 (breast cancer 1, early onset)
- Brcc3 (BRCA1/BRCA2-containing complex, subunit 3)
- Chek2 (checkpoint kinase 2)
- Eya1 (EYA transcriptional coactivator and phosphatase 1)
- Eya2 (EYA transcriptional coactivator and phosphatase 2)
- Eya3 (EYA transcriptional coactivator and phosphatase 3)
- Eya4 (EYA transcriptional coactivator and phosphatase 4)
- H2ax (H2A.X variant histone)
- H2bc1 (H2B clustered histone 1)
- H2bc11 (H2B clustered histone 11)
- H2bc12 (H2B clustered histone 12)
- H2bc13 (H2B clustered histone 13)
- H2bc15 (H2B clustered histone 15)
- H2bc18 (H2B clustered histone 18)
- H2bc21 (H2B clustered histone 21)
- H2bc22 (H2B clustered histone 22)
- H2bc23 (H2B clustered histone 23)
- H2bc24 (H2B clustered histone 24)
- H2bc26 (H2B clustered histone 26)
- H2bc27 (H2B clustered histone 27)
- H2bc3 (H2B clustered histone 3)
- H2bc4 (H2B clustered histone 4)
- H2bc6 (H2B clustered histone 6)
- H2bc7 (H2B clustered histone 7)
- H2bc8 (H2B clustered histone 8)
- H2bc9 (H2B clustered histone 9)
- H3f4 (H3.4 histone, cluster member)
- H4c1 (H4 clustered histone 1)
- H4c11 (H4 clustered histone 11)
- H4c12 (H4 clustered histone 12)
- H4c14 (H4 clustered histone 14)
- H4c16 (H4 histone 16)
- H4c17 (H4 clustered histone 17)
- H4c18 (H4 clustered histone 18)
- H4c2 (H4 clustered histone 2)
- H4c3 (H4 clustered histone 3)
- H4c4 (H4 clustered histone 4)
- H4c6 (H4 clustered histone 6)
- H4c8 (H4 clustered histone 8)
- H4c9 (H4 clustered histone 9)
- Herc2 (HECT and RLD domain containing E3 ubiquitin protein ligase 2)
- Kat5 (K(lysine) acetyltransferase 5)
- Kdm4a (lysine (K)-specific demethylase 4A)
- Kdm4b (lysine (K)-specific demethylase 4B)
- Mapk8 (mitogen-activated protein kinase 8)
- Mdc1 (mediator of DNA damage checkpoint 1)
- Mre11a (MRE11A homolog A, double strand break repair nuclease)
- Nbn (nibrin)
- Nsd2 (nuclear receptor binding SET domain protein 2)
- Phf6 (PHD finger protein 6)
- Pias4 (protein inhibitor of activated STAT 4)
- Ppp5c (protein phosphatase 5, catalytic subunit)
- Rad50 (RAD50 double strand break repair protein)
- Rnf168 (ring finger protein 168)
- Rnf8 (ring finger protein 8)
- Rps27a (ribosomal protein S27A)
- Smarca5 (SNF2 related chromatin remodeling ATPase 5)
- Sumo1 (small ubiquitin-like modifier 1)
- Trp53 (transformation related protein 53)
- Trp53bp1 (transformation related protein 53 binding protein 1)
- Uba52 (ubiquitin A-52 residue ribosomal protein fusion product 1)
- Uba52rt (ubiquitin A-52 residue ribosomal protein fusion product 1, retrotransposed)
- Ubb (ubiquitin B)
- Ubc (ubiquitin C)
- Ube2i (ubiquitin-conjugating enzyme E2I)
- Ube2n (ubiquitin-conjugating enzyme E2N)
- Ube2v2 (ubiquitin-conjugating enzyme E2 variant 2)
- Ubxn1 (UBX domain protein 1)
- Uimc1 (ubiquitin interaction motif containing 1)

Set: REACTOME_RECRUITMENT_AND_ATM_MEDIATED_PHOSPHORYLATION_OF_REPAIR_AND_SIGNALING_PROTEINS_AT_DNA_DOUBLE_STRAND_BREAKS
Recruitment and ATM-mediated phosphorylation of repair and signaling proteins at DNA double strand breaks
Exact source: R-MMU-5693565
